microRNA set: positive regulation of amyloid precursor protein biosynthetic process (GO:0042986)
Species: Homo sapiens
Database: miEAA, GO Annotations indirect mature

microRNAs (67):
hsa-miR-500a-3p, hsa-miR-6893-5p, hsa-miR-7113-5p, hsa-miR-320c, hsa-miR-320b, hsa-miR-548ae-3p, hsa-miR-5690, hsa-miR-7160-5p, hsa-miR-665, hsa-miR-7112-5p, hsa-miR-548aq-3p, hsa-miR-4478, hsa-miR-215-5p, hsa-miR-320d, hsa-miR-4433a-3p, hsa-miR-192-5p, hsa-miR-548d-3p, hsa-miR-548h-3p, hsa-miR-512-5p, hsa-miR-548x-3p, hsa-miR-4649-3p, hsa-miR-548ac, hsa-miR-4682, hsa-miR-3675-3p, hsa-miR-548j-3p,
hsa-miR-548bb-3p, hsa-miR-4644, hsa-miR-6884-5p, hsa-miR-4756-5p, hsa-miR-320e, hsa-miR-193b-3p, hsa-miR-6754-5p, hsa-miR-4768-3p, hsa-miR-548am-3p, hsa-miR-548aj-3p, hsa-miR-218-1-3p, hsa-miR-186-5p, hsa-miR-4695-5p, hsa-miR-19b-3p, hsa-miR-6771-3p, hsa-miR-1321, hsa-miR-4429, hsa-miR-6721-5p, hsa-miR-940, hsa-miR-4538, hsa-miR-6089, hsa-miR-4453, hsa-miR-4722-5p, hsa-miR-1827, hsa-miR-3929,
hsa-miR-122-3p, hsa-miR-4441, hsa-miR-4270, hsa-miR-510-5p, hsa-miR-2681-3p, hsa-miR-548z, hsa-miR-4739, hsa-miR-1303, hsa-miR-6808-5p, hsa-miR-8077, hsa-miR-98-5p, hsa-miR-6753-5p, hsa-miR-548ah-3p, hsa-miR-4684-5p, hsa-miR-3664-3p, hsa-miR-320a-3p, hsa-miR-485-5p
